Organism: Homo sapiens
Source: TransmiR v3, literature

Activated microRNAs (1):
- hsa-mir-21: feedback loop; PMID 23355454

Repressed microRNAs (4):
- hsa-mir-125: PMID 26227218
- hsa-mir-125a: HuH-7, Luciferase reporter assay; PMID 32410140
- hsa-mir-137: 786-0, ChIP, Luciferase reporter assay; PMID 29673422
- hsa-mir-675: PMID 23727861

Transcription factor: ZBTB7A (zinc finger and BTB domain containing 7A)
